microRNA set: intrinsic apoptotic signaling pathway in response to osmotic stress (GO:0008627)
Species: Homo sapiens
Database: miEAA, GO Annotations indirect mature

microRNAs (1):
hsa-miR-26b-5p
